# Neural stem cell, Bone marrow

Organism: Homo sapiens
Source: CellMarker 2.0
Tissue: Bone marrow
Condition: normal

Marker genes (1):
- PROM1 (prominin 1): reported as CD133; experiment (PMID 12459053)

Cell Ontology: CL:0000047
Papers: Systematic analysis of reportedly distinct populations of multipotent bone marrow-derived stem cells reveals a lack of distinction. Tissue engineering 2002 (PMID 12459053)
